# protein deacetylase activity (GO:0033558)

Organism: Caenorhabditis elegans
Source: WormEnrichr library GO Molecular Function AutoRIF
Set type: genes linked to the term through PubMed papers that mention both

Genes (36):
aak-2, age-1, apl-1, cbp-2, ccar-1, ceh-6, daf-16, daf-2, daf-7, egl-27, egl-4, egl-5, end-1, epc-1, hda-2, hop-1, lin-12, lin-35, lin-39, lips-7, lsd-1, oxi-1, saeg-1, saeg-2, sel-12,
sem-4, sir-2.1, sir-2.4, sox-2, spr-1, spr-3, spr-4, spr-5, unc-37, utx-1, Y45F10C.2
